23S rRNA (adenine(1618)-N(6))-methyltransferase activity (GO:0052907)
Homo sapiens, miEAA, GO Annotations indirect mature

microRNAs (24):
- hsa-miR-4643
- hsa-miR-1178-3p
- hsa-miR-3692-3p
- hsa-miR-188-3p
- hsa-miR-1260b
- hsa-miR-3167
- hsa-miR-423-3p
- hsa-miR-8485
- hsa-miR-362-3p
- hsa-miR-587
- hsa-miR-1260a
- hsa-miR-627-3p
- hsa-miR-193b-3p
- hsa-miR-329-3p
- hsa-miR-603
- hsa-miR-3119
- hsa-miR-3156-3p
- hsa-miR-26b-5p
- hsa-miR-876-5p
- hsa-miR-6777-3p
- hsa-miR-92a-3p
- hsa-miR-3941
- hsa-miR-4436b-5p
- hsa-miR-6509-3p
